Structure: M.vrap
Species: Caenorhabditis elegans
Database: Alliance of Genome Resources curated wild-type expression
Description: Post-embryonic cell of pedigree M.vrap.
Identifier: WBbt:0007194
Parent terms: is a post-embryonic cell; is a body wall muscle cell from M lineage; is a VLR

Genes expressed here (3):
- unc-130 (Forkhead box protein unc-130): (Nematoda Life Stage, in situ reporter) PMID:29155044; (Nematoda Life Stage, expression assay) PMID:29155044
- hlh-8 (Twist-related protein): (Nematoda Life Stage, in situ reporter) PMID:9716413; (Nematoda Life Stage, immunohistochemistry) PMID:9716413
- fozi-1 (Formin-homology and zinc finger domains protein 1): (Nematoda Life Stage, immunohistochemistry) PMID:17138663
